Organism: Mus musculus (genes given as human orthologs)
Source: Harmonizome dataset MPO Gene-Phenotype Associations
Set type: phenotype
Association: gene-phenotype associations from phenotyping studies of knockout mice
Measurement: association by various assays depending on phenotype

Genes (14):
B2M, VTCN1, TBX21, REG3G, PDCD1, UNC93B1, CD274, LGALS9B, ITGB2, NLRP3, TAP1, IL9R, TNFSF12, TGFB1

Gene set: abnormal t-helper 1 cell number
anomaly in the number of the subset of the type of T-helper cell whose cytokine production favors cellular immune responses and delayed type hypersensitivity (Mammalian Phenotype Ontology, MP_0008085)
Link: http://www.informatics.jax.org/searches/Phat.cgi?id=MP:0008085
